Organism: Homo sapiens
Source: Enrichr library GO Biological Process 2026
Set type: genes annotated to a Gene Ontology biological process
Resource: http://www.geneontology.org/

Genes (112):
- ABCD1 (ATP binding cassette subfamily D member 1)
- ABRAXAS1 (abraxas 1, BRCA1 A complex subunit)
- ADCY8 (adenylate cyclase 8)
- AIFM2 (AIF family member 2, ferroptosis suppressor)
- AJUBA (ajuba LIM protein)
- ALOX5 (arachidonate 5-lipoxygenase)
- AMFR (autocrine motility factor receptor)
- APLF (aprataxin and PNKP like factor)
- APTX (aprataxin)
- ATM (ATM serine/threonine kinase)
- ATR (ATR checkpoint kinase)
- ATXN7 (ataxin 7)
- ATXN7L3 (ataxin 7 like 3)
- BABAM1 (BRISC and BRCA1 A complex member 1)
- BABAM2 (BRISC and BRCA1 A complex member 2)
- BARD1 (BRCA1 associated RING domain 1)
- BKGD (beta-keto-L-gulonate decarboxylase)
- BRCA1 (BRCA1 DNA repair associated)
- BRCA2 (BRCA2 DNA repair associated)
- BRCC3 (BRCA1/BRCA2-containing complex subunit 3)
- CDK9 (cyclin dependent kinase 9)
- CHCHD2 (coiled-coil-helix-coiled-coil-helix domain containing 2)
- CHORDC1 (cysteine and histidine rich domain containing 1)
- CLN3 (CLN3 lysosomal/endosomal transmembrane protein, battenin)
- COPS3 (COP9 signalosome subunit 3)
- CORO2B (coronin 2B)
- CREBBP (CREB binding lysine acetyltransferase)
- CRHBP (corticotropin releasing hormone binding protein)
- CRY1 (cryptochrome circadian regulator 1)
- CUL1 (cullin 1)
- CUL4A (cullin 4A)
- CUL4B (cullin 4B)
- DCAF11 (DDB1 and CUL4 associated factor 11)
- DDB1 (damage specific DNA binding protein 1)
- DNAJB1 (DnaJ heat shock protein family (Hsp40) member B1)
- DNAJB6 (DnaJ heat shock protein family (Hsp40) member B6)
- DNAJC2 (DnaJ heat shock protein family (Hsp40) member C2)
- DNAJC7 (DnaJ heat shock protein family (Hsp40) member C7)
- DYRK3 (dual specificity tyrosine phosphorylation regulated kinase 3)
- EIF4G1 (eukaryotic translation initiation factor 4 gamma 1)
- ENY2 (ENY2 transcription and export complex 2 subunit)
- EP300 (EP300 lysine acetyltransferase)
- ETAA1 (ETAA1 activator of ATR kinase)
- FBXO4 (F-box protein 4)
- FEM1B (fem-1 homolog B)
- GSK3B (glycogen synthase kinase 3 beta)
- HAPSTR1 (HUWE1 associated protein modifying stress responses)
- HSF1 (heat shock transcription factor 1)
- KAT2A (lysine acetyltransferase 2A)
- KAT2B (lysine acetyltransferase 2B)
- KMT5A (lysine methyltransferase 5A)
- LIG3 (DNA ligase 3)
- MANF (mesencephalic astrocyte derived neurotrophic factor)
- MAPKAPK2 (MAPK activated protein kinase 2)
- MAPT (microtubule associated protein tau)
- MBTPS2 (membrane bound transcription factor peptidase, site 2)
- MMP14 (matrix metallopeptidase 14)
- MTOR (mechanistic target of rapamycin kinase)
- NFE2L2 (NFE2 like bZIP transcription factor 2)
- NUPR1 (nuclear protein 1, transcriptional regulator)
- OPRM1 (opioid receptor mu 1)
- PARG (poly(ADP-ribose) glycohydrolase)
- PINK1 (PTEN induced kinase 1)
- PNKP (polynucleotide kinase 3'-phosphatase)
- POLB (DNA polymerase beta)
- POLH (DNA polymerase eta)
- PRKN (parkin RBR E3 ubiquitin protein ligase)
- RAD51 (RAD51 recombinase)
- RADX (RPA1 related single stranded DNA binding protein, X-linked)
- RBX1 (ring-box 1)
- RFWD3 (ring finger and WD repeat domain 3)
- ROCK2 (Rho associated coiled-coil containing protein kinase 2)
- RPA2 (replication protein A2)
- SF3B3 (splicing factor 3b subunit 3)
- SF3B5 (splicing factor 3b subunit 5)
- SGF29 (SAGA complex associated factor 29)
- SIGMAR1 (sigma receptor chaperone 1)
- SIRT1 (sirtuin 1)
- SIRT7 (sirtuin 7)
- SKP1 (S-phase kinase associated protein 1)
- SLC25A14 (solute carrier family 25 member 14)
- SLC38A2 (solute carrier family 38 member 2)
- SMYD2 (SET and MYND domain containing 2)
- SOX4 (SRY-box transcription factor 4)
- SUPT20H (SPT20 homolog, SAGA complex component)
- SUPT3H (SPT3 homolog, SAGA and STAGA complex component)
- SUPT7L (SPT7 like, STAGA complex subunit gamma)
- TADA1 (transcriptional adaptor 1)
- TADA2B (transcriptional adaptor 2B)
- TADA3 (transcriptional adaptor 3)
- TAF10 (TATA-box binding protein associated factor 10)
- TAF12 (TATA-box binding protein associated factor 12)
- TAF2 (TATA-box binding protein associated factor 2)
- TAF4 (TATA-box binding protein associated factor 4)
- TAF5 (TATA-box binding protein associated factor 5)
- TAF5L (TATA-box binding protein associated factor 5 like)
- TAF6 (TATA-box binding protein associated factor 6)
- TAF6L (TATA-box binding protein associated factor 6 like)
- TAF7 (TATA-box binding protein associated factor 7)
- TAF9 (TATA-box binding protein associated factor 9)
- TDP1 (tyrosyl-DNA phosphodiesterase 1)
- TRRAP (transformation/transcription domain associated protein)
- UBE2N (ubiquitin conjugating enzyme E2 N)
- UBE2V1 (ubiquitin conjugating enzyme E2 V1)
- UBE2V2 (ubiquitin conjugating enzyme E2 V2)
- UIMC1 (ubiquitin interaction motif containing 1)
- USP1 (ubiquitin specific peptidase 1)
- USP19 (ubiquitin specific peptidase 19)
- USP22 (ubiquitin specific peptidase 22)
- VHL (von Hippel-Lindau tumor suppressor)
- WDR76 (WD repeat domain 76)
- XRCC1 (X-ray repair cross complementing 1)

Set: Regulation of Cellular Response to Stress (GO:0080135)
